Organism: Homo sapiens
Source: ChEA3, ENCODE ChIP-seq library
Content: genes bound by the factor in one ENCODE ChIP-seq experiment

Putative targets (644):
ABCB6, ABCC8, ABHD2, ABLIM2, ACAN, ACD, ACSL6, ACTG1, ACTL6B, ADCYAP1, ADM, AGAP2-AS1, AGO1, AGPAT5, AIG1, ALK, AMER3, ANK1, ANKHD1, ANKHD1-EIF4EBP3, ANKRD13B, ANKRD29, ANKRD34C, ANKS3, ANXA5,
AP3B2, AP4M1, APBB1, ASPHD1, ATP6V0A1, ATP6V1B2, B3GALT4, B4GALNT4, B9D1, BARHL1, BDNF, BEGAIN, BEX1, BEX2, BICDL1, BPIFA4P, BRINP1, BRSK2, BRWD1, BRWD1-AS2, BSN, BSN-DT, BSX, C2CD4A, CA10,
CABP1, CACNA1B, CACNG2, CACNG3, CADPS, CALB1, CALCOCO2, CAMK2N2, CAMKV, CARMIL3, CARTPT, CASD1, CASKIN2, CBLN1, CDC42EP2, CDH2, CDK5R1, CDK5R2, CEACAM5, CELF3, CELF4, CELF6, CELSR3, CEMIP, CENPB,
CHAT, CHCHD4, CHGA, CHGB, CHMP6, CHPF, CHRNB2, CIAO2A, CKMT1A, CKMT1B, CLEC10A, CLVS1, CMAS, CNGA3, CNNM1, CNRIP1, CNTN2, CNTNAP2, CNTNAP5, COL5A3, CPLX1, CPLX2, CPLX3, CPNE1, CPNE4,
CPNE9, CREG2, CRH, CRIP2, CRMP1, CRTC1, CRYBA2, CST6, CTNNA2, CTXN2, CYB5R4, CYC1, CYP4F30P, CYP4F35P, DAPK3, DBX1, DDI1, DDX1, DDX25, DDX39B, DENND1A, DGCR5, DHX57, DIABLO, DIRAS1,
DISP2, DISP3, DKK3, DLGAP3, DNER, DNMT3A, DPH2, DPP10, DPYSL2, DPYSL4, DRD2, DRD3, DUSP1, DUT, DYNLL2, ECSIT, EDN1, EEF2, EGR4, ELAVL3, ELOVL2, EML2, ENO1, ENOSF1, ENOX1,
EPC2, EPHA10, ERVK13-1, EXOSC3, FAM226A, FAM226B, FAM24A, FAM78B, FBLL1, FBXL15, FBXL16, FBXO15, FERD3L, FGD2, FGF12, FGF18, FGF7P3, FGF7P6, FHIP1A, FIGN, FKBPL, FMN2, FOXN4, FSCN1, FSTL4,
FSTL5, FTL, GABARAPL2, GABBR2, GABRA1, GABRD, GABRG2, GAD1, GAD2, GALNT9, GDAP1, GDAP1L1, GEMIN8P4, GHSR, GJA10, GJD2, GLRA1, GLRA2, GLRA3, GNAO1, GNG4, GNPAT, GOLGA7B, GOT1, GPR158,
GPR26, GPR35, GPR6, GPR78, GPRC5A, GPRIN1, GPS2, GRIA2, GRID1, GRIK2, GRIN1, GRIN2A, GRIN3A, GRM1, GRM2, GRM4, GRM5, GSX1, GUCY1A2, H1-4, H2AC17, H2AC6, H2AX, H2BC17, H2BC4,
H2BC5, H3-3B, H4C5, HAUS7, HBA1, HBA2, HBQ1, HCN1, HCN2, HCN3, HDAC3, HES1, HES3, HEXD, HFM1, HHATL, HMGN2, HNF1A, HNRNPH3, HPCA, HRH3, HS3ST2, HSP90AB1, HTR1A, HTR5A,
IGHMBP2, IKBKG, IL10RB, IL17F, INA, INHBB, INSM2, INTS4P2, IPO13, IPO7, IQSEC3, JAK1, JPH3, KCNB1, KCNC1, KCNC2, KCNH4, KCNH6, KCNH7, KCNH8, KCNJ6, KCNK12, KCNK3, KCNMA1, KCNS2,
KIAA0319L, KLF11, KLHL35, KMT2A, KRT33A, KRT86, L1CAM, LAMP5, LBX2, LETMD1, LGALS13, LHFPL4, LHFPL5, LHX1, LHX3, LIN28A, LINC00273, LINC00485, LIPA, LRIT2, LRP11, LRP3, LRP6, LRRC24, LRSAM1,
MAFG, MAGEB10, MALAT1, MANEAL, MAPK11, MAPK7, MAPK8IP1, MAPK8IP2, MARCHF11, MARCHF4, MATCAP1, MCEE, MGAT5B, MILIP, MIR1179, MIR1224, MIR124-2, MIR124-3, MIR1253, MIR1257, MIR132, MIR137, MIR139, MIR184, MIR212,
MIR3648-1, MIR4523, MIR548AN, MIR663A, MIR7-3, MIR7-3HG, MMP24, MORN2, MPHOSPH10, MRPL21, MRPL3, MT1DP, MYO1A, MYT1, MYT1L, NABP2, NALF2, NAT8B, NAT9, NCDN, NDUFAF1, NEAT1, NEFH, NEFM, NELFA,
NELFB, NEUROD1, NEUROD4, NGB, NIM1K, NLRP6, NMBR, NMNAT2, NMS, NOL3, NOVA2, NPAS4, NPDC1, NPIPA1, NPM1, NPPA, NPPB, NR6A1, NRIP1, NRSN1, NRXN1, NSG2, NTSR2, NXPH1, NYAP2,
OAZ1, OGDHL, OLFM1, OLFM3, ONECUT2, OPRM1, OR10A4, OR1E1, OR1E2, OR1I1, OR2Z1, ORM1, ORM2, OSTM1, OTOP3, P2RX5, P2RX5-TAX1BP3, PABPC1, PAQR4, PARD6A, PASD1, PAX5, PAXBP1-AS1, PBLD, PCDH8,
PCDHA11, PCDHA12, PCDHA13, PCDHA2, PCDHA5, PCDHA8, PCDHGA10, PCDHGA12, PCDHGA3, PCDHGA4, PCLO, PCSK1, PCSK1N, PCSK2, PDE2A, PDE6D, PDGFA, PEX5L, PHF14, PHF21B, PHYHIPL, PIGH, PKM, PKP2, PLA2G4C,
PLBD2, PLEKHF1, PLEKHG2, PNMA2, PODXL2, POU3F1, POU3F2, POU4F2, POU4F3, PPARG, PPFIA3, PPM1E, PPM1L, PPM1N, PRG3, PRLHR, PRMT8, PRSS45P, PRUNE2, PSD, PTPRN, PTPRN2, PTPRR, PTPRT, PTRH2,
PUS3, QSER1, QSOX2, QTRT1, RAB11FIP4, RAB37, RAB39A, RAB3C, RABGAP1, RAE1, RAMP2, RBM12, RBM45, RBMX, RELL2, RESP18, REST, RFX4, RFXANK, RGL4, RGS17, RGS7, RHPN2, RIC3, RIMKLA,
RIMS2, RNF13, RNF213, ROBO3, RPH3A, RPL11, RPL12, RPL19, RPL23, RPL28, RPL30, RPL36, RPL37, RPL37A, RPL5, RPL8, RPLP0, RPLP1, RPS11, RPS12, RPS15, RPS16, RPS2, RPS20, RPS23,
RPS25, RPS3, RPS4X, RPS6, RTN2, RTN4R, RUNDC3A, RXFP3, S100A10, SARM1, SCAMP5, SCAP, SCD, SCG2, SCG3, SCGN, SCHIP1, SCN2A, SCN3B, SCN8A, SCRT1, SCRT2, SDSL, SEC11C, SEC14L5,
SEPHS1, SERPINA10, SERPINC1, SEZ6, SEZ6L, SEZ6L2, SF1, SKOR1, SLC17A6, SLC25A13, SLC26A4, SLC35F1, SLC35F4, SLC35G2, SLC36A4, SLC38A12, SLC39A3, SLC68A1, SLC6A5, SLC7A14, SLC8A2, SLITRK1, SMPD3, SNAP25, SNHG5,
SNORD88A, SNORD88B, SNTG1, SNX1, SPAG9, SPINT3, SPIRE2, SRRM3, SRRM4, SST, SSTR5, ST8SIA3, STMN2, STMN3, STXBP5L, SUV39H2, SVOP, SYN1, SYNDIG1L, SYNJ1, SYP, SYT14, SYT4, SYT5, SYT6,
TAOK1, TAOK3, TBC1D30, TBCB, TCHH, TFRC, TGM5, TIGD3, TKT, TLCD3B, TMED2, TMEM121B, TMEM145, TMEM151A, TMEM151B, TMEM179, TMEM181, TMEM196, TMEM198, TMEM229A, TMEM43, TMSB10, TMTC1, TNFRSF14, TNNI3,
TNR, TNS2, TPH2, TRAPPC4, TRIM67, TRIM9, TRMT61A, TRPC7, TSEN54, TTC9B, TTLL11, TUBB2A, TUBB4B, TUT1, UBA2, UCN, UNC13A, UNC80, VGF, VIM, VIP, VSIG10L, VSTM2A, VSTM2L, VSX1,
VTRNA1-1, VTRNA1-3, VWC2L, WASF2, WDR17, XKR4, XKR7, YIF1A, YPEL3, ZBED5, ZDHHC8BP, ZG16B, ZNF326, ZNF579, ZNF655, ZNF688, ZSCAN4, ZSWIM5, ZSWIM8

Experiment (factor, cell type, genome): REST PANC1 HG19
